# ether hydrolase activity

Organism: Mus musculus
Source: Gene Ontology annotations
Aspect: molecular function
Evidence codes: IEA electronic annotation

Catalysis of the hydrolysis of an ether bond, -O-.

Genes annotated directly (1):
- Ephx1 (epoxide hydrolase 1, microsomal): enables, IEA

Further genes annotated to more specific terms (11):
Akr7a5, Alox12, Alox15, Dhcr7, Ebp, Ephx2, Ephx3, Ephx4, Lta4h, Tmem86a, Tmem86b

Identifier: GO:0016803
Parent terms: is a hydrolase activity, acting on ether bonds
Child terms with annotated genes: epoxide hydrolase activity (8); leukotriene-A4 hydrolase activity (1); cholesterol-5,6-oxide hydrolase activity (2); alkenylglycerophosphocholine hydrolase activity (2)
